Gene list: sbds
Organism: Homo sapiens
Source: Harmonizome dataset GeneRIF Biological Term Annotations
Set type: biological term
Association: gene-biological term associations from literature-supported statements describing functions of genes
Measurement: association by literature curation
Shwachman-Bodian-Diamond syndrome. This gene encodes a member of a highly conserved protein family that exists from archaea to vertebrates and plants. The encoded protein may function in RNA metabolism. Mutations within this gene are associated with Shwachman-Bodian-Diamond syndrome. An alternative transcript has been described, but its biological nature has not been determined. This gene has a closely linked pseudogene that is distally located. [provided by RefSeq, Jul 2008] (NCBI Entrez Gene Database, 51119)

Genes (8):
- SBDS (SBDS ribosome maturation factor)
- DROSHA (drosha ribonuclease III)
- NIP7 (nucleolar pre-rRNA processing protein NIP7)
- FAS (Fas cell surface death receptor)
- SH2D1A (SH2 domain containing 1A)
- EIF6 (eukaryotic translation initiation factor 6)
- FASLG (Fas ligand)
- DICER1 (dicer 1, ribonuclease III)
